Organism: Mus musculus
Source: Alliance of Genome Resources disease annotations
Evidence codes: IEA electronic annotation

Associated genes (2):
- Hsd17b7 (hydroxysteroid (17-beta) dehydrogenase 7): implicated via orthology, IEA based on ERG27 (Sce)
- Sc5d (sterol-C5-desaturase): implicated via orthology, IEA based on SC5D (Hsa)

Further genes annotated to more specific terms (40):
- Abcd3 (ATP-binding cassette, sub-family D member 3)
- Acox2 (acyl-Coenzyme A oxidase 2, branched chain)
- Akr1d1 (aldo-keto reductase family 1, member D1)
- Amacr (alpha-methylacyl-CoA racemase)
- Baat (bile acid-Coenzyme A: amino acid N-acyltransferase)
- Cyp11a1 (cytochrome P450, family 11, subfamily a, polypeptide 1)
- Cyp11b1 (cytochrome P450, family 11, subfamily b, polypeptide 1)
- Cyp11b2 (cytochrome P450, family 11, subfamily b, polypeptide 2)
- Cyp17a1 (cytochrome P450, family 17, subfamily a, polypeptide 1)
- Cyp21a1 (cytochrome P450, family 21, subfamily a, polypeptide 1)
- Cyp7b1 (cytochrome P450, family 7, subfamily b, polypeptide 1)
- Dhcr7 (7-dehydrocholesterol reductase)
- Ebp (EBP cholestenol delta-isomerase)
- Fgfr2 (fibroblast growth factor receptor 2)
- H6pd (hexose-6-phosphate dehydrogenase (glucose 1-dehydrogenase))
- Hsd11b1 (hydroxysteroid 11-beta dehydrogenase 1)
- Hsd11b2 (hydroxysteroid 11-beta dehydrogenase 2)
- Hsd17b3 (hydroxysteroid (17-beta) dehydrogenase 3)
- Hsd17b4 (hydroxysteroid (17-beta) dehydrogenase 4)
- Hsd3b1 (hydroxy-delta-5-steroid dehydrogenase, 3 beta- and steroid delta-isomerase 1)
- Hsd3b2 (hydroxy-delta-5-steroid dehydrogenase, 3 beta- and steroid delta-isomerase 2)
- Hsd3b3 (hydroxy-delta-5-steroid dehydrogenase, 3 beta- and steroid delta-isomerase 3)
- Hsd3b4 (hydroxy-delta-5-steroid dehydrogenase, 3 beta- and steroid delta-isomerase 4)
- Hsd3b5 (hydroxy-delta-5-steroid dehydrogenase, 3 beta- and steroid delta-isomerase 5)
- Hsd3b6 (hydroxy-delta-5-steroid dehydrogenase, 3 beta- and steroid delta-isomerase 6)
- Hsd3b7 (hydroxy-delta-5-steroid dehydrogenase, 3 beta- and steroid delta-isomerase 7)
- Hsd3b8 (hydroxy-delta-5-steroid dehydrogenase, 3 beta- and steroid delta-isomerase 8)
- Hsd3b9 (hydroxy-delta-5-steroid dehydrogenase, 3 beta- and steroid delta-isomerase 9)
- Igfals (insulin-like growth factor binding protein, acid labile subunit)
- Igfbp3 (insulin-like growth factor binding protein 3)
- Mc2r (melanocortin 2 receptor)
- Pax6 (paired box 6)
- Pole (polymerase (DNA directed), epsilon)
- Por (cytochrome p450 oxidoreductase)
- Ren1 (renin 1 structural)
- Ren2 (renin 2 tandem duplication of Ren1)
- Slc10a1 (solute carrier family 10 (sodium/bile acid cotransporter family), member 1)
- Star (steroidogenic acute regulatory protein)
- Sts (steroid sulfatase)
- Tjp2 (tight junction protein 2)

Disease: steroid inherited metabolic disorder
A lipid metabolism disorder that involves defects in steroid metabolism.
Identifier: DOID:1701
Synonyms: congenital errors of steroid metabolism; inborn errors of steroid metabolism; Steroid Metabolic Diseases, Inborn; steroid metabolism, inborn errors
Parent terms: is a lipid metabolism disorder
Child terms with annotated genes: congenital bile acid synthesis defect (6); congenital adrenal hyperplasia (20); glucocorticoid deficiency 1 (1); cytochrome P450 oxidoreductase deficiency (1); Antley-Bixler syndrome (2); cortisone reductase deficiency (2); MEND syndrome (1); 17-beta hydroxysteroid dehydrogenase 3 deficiency (2); Smith-Lemli-Opitz syndrome (2); X-linked ichthyosis (1); apparent mineralocorticoid excess syndrome (1); Familial Hypercholanemia (3)
